GOBP_OLIGODENDROCYTE_PROGENITOR_PROLIFERATION
Mus musculus, MSigDB 2026.2.Mm, GO biological process

oligodendrocyte progenitor proliferation

Exact source: GO:0070444

Members (17):
Cntf Ptprz1 Cntfr Trf Shh Sirt2 Lrp2 Mios Nog Afdn Adgrg1 Gjc2 Emx1 Adcyap1 Gdpd2 Lyn Cdh2
